exon-exon junction subcomplex mago-y14 (GO:1990501)
Mus musculus, miEAA, GO Annotations indirect mature

microRNAs (7):
- mmu-miR-10a-5p
- mmu-miR-10b-5p
- mmu-miR-126a-5p
- mmu-miR-339-5p
- mmu-miR-3473c
- mmu-miR-706
- mmu-miR-883b-5p
